GO term: protein localization to basolateral plasma membrane
Species: Rattus norvegicus
Database: Gene Ontology annotations
Description: Any process in which a protein is transported to, or maintained in, basolateral regions of the plasma membrane.
Identifier: GO:1903361
Synonyms: basolateral protein localization; protein localisation in basolateral plasma membrane; protein localisation to basolateral plasma membrane; protein localization in basolateral plasma membrane
Parent terms: is a protein localization to membrane; is a protein localization to cell periphery
Aspect: biological process
Evidence codes: ISO sequence orthology; ISS sequence or structural similarity

Genes annotated directly (3):
- Rab10 (RAB10, member RAS oncogene family): involved in, ISS; ISO
- Ap4m1 (adaptor related protein complex 4 subunit mu 1): involved in, ISS; ISO
- Cav1 (caveolin 1): involved in, ISO
